Organism: Xenopus tropicalis
Source: Alliance of Genome Resources disease annotations
Evidence codes: IEA electronic annotation

Associated genes (1):
- dnali1 (dynein axonemal light intermediate chain 1): implicated via orthology, IEA based on DNALI1 (Hsa)

Disease: spermatogenic failure 83
A spermatogenic failure characterized by asthenozoospermia and multiple flagella morphological defects due to loss in the inner dynein arms that has material basis in homozygous mutation in the DNALI1 gene on chromosome 1p34.3.
Identifier: DOID:0070582
Synonyms: SPGF83
Parent terms: is a autosomal recessive disease; is a spermatogenic failure; is a Asthenozoospermia
